Set: regulation of adherens junction organization (GO:1903391)
Species: Drosophila melanogaster
Database: FlyEnrichr library GO Biological Process GeneRIF Predicted zscore
Set type: genes predicted for the term from their co-expression with genes already linked to it

Genes (28):
- trr (trithorax-related)
- Akap200 (A kinase anchor protein 200)
- Src42A (Src oncogene at 42A)
- cnk (connector enhancer of ksr)
- Nup214 (Nucleoporin 214kD)
- Axn (Axin)
- mei-41 (meiotic 41)
- Vang (Van Gogh)
- sqd (squid)
- wge (winged eye)
- kuz (kuzbanian)
- aop (anterior open)
- Hipk (Homeodomain interacting protein kinase)
- ex (expanded)
- tsh (teashirt)
- rod (rough deal)
- kibra (kibra)
- Prosap (prosap)
- kto (kohtalo)
- SMC1 (Structural maintenance of chromosomes 1)
- Trl (Trithorax-like)
- Ge-1 (Ge-1)
- Spc105R (Spc105-related)
- robo1 (roundabout 1)
- pds5 (precocious dissociation of sisters 5)
- mld (molting defective)
- Dcr-1 (Dicer-1)
- Pak3 (Pak3)
